microRNA set: RHOT1
Species: Homo sapiens
Database: miEAA, miRTarBase mature

microRNAs (5):
hsa-miR-139-5p, hsa-miR-15a-5p, hsa-miR-16-5p, hsa-miR-335-5p, hsa-miR-877-3p
